Organism: Homo sapiens
Source: miEAA, NPInter precursor

microRNAs (1):
- hsa-mir-320a

microRNA set: SEC14L1
